Organism: Mus musculus
Source: Gene Ontology annotations
Aspect: biological process
Evidence codes: IMP mutant phenotype

Genes annotated directly (1):
- Tgfbr3 (transforming growth factor, beta receptor III): acts upstream of or within, IMP (negatively regulates apoptotic process involved in morphogenesis) PMID:25382630

Further genes annotated to more specific terms (3):
Bmp7, Foxc1, Foxc2

GO term: negative regulation of apoptotic process involved in morphogenesis
Any process that stops, prevents or reduces the frequency, rate or extent of apoptotic process involved in morphogenesis.
Identifier: GO:1902338
Synonyms: down regulation of apoptotic process involved in morphogenesis; down-regulation of apoptotic process involved in morphogenesis; downregulation of apoptotic process involved in morphogenesis
Parent terms: is a negative regulation of apoptotic process involved in development
Regulates: negatively regulates apoptotic process involved in morphogenesis
Child terms with annotated genes: negative regulation of mesenchymal cell apoptotic process involved in nephron morphogenesis (1); negative regulation of apoptotic process involved in outflow tract morphogenesis (2)
